# Exc L6 THEMIS SLN - Brain

Organism: Homo sapiens
Source: Enrichr library HuBMAP ASCTplusB augmented 2022
Set type: marker genes of a cell type
Resource: https://hubmapconsortium.github.io/ccf-asct-reporter/

Genes (103):
- GABRG3 (gamma-aminobutyric acid type A receptor subunit gamma3)
- ZNF540 (zinc finger protein 540)
- GRM7 (glutamate metabotropic receptor 7)
- SLC12A5 (solute carrier family 12 member 5)
- SSTR2 (somatostatin receptor 2)
- CBLN2 (cerebellin 2 precursor)
- LOC105371832
- MATK (megakaryocyte-associated tyrosine kinase)
- FBXL2 (F-box and leucine rich repeat protein 2)
- DOC2A (double C2 domain alpha)
- LLNLF-187D8.1
- GPR83 (G protein-coupled receptor 83)
- CABP1 (calcium binding protein 1)
- TMEM130 (transmembrane protein 130)
- RAPGEF4 (Rap guanine nucleotide exchange factor 4)
- GFOD1 (Gfo/Idh/MocA-like oxidoreductase domain containing 1)
- DLGAP1 (DLG associated protein 1)
- RP11-586D19.1
- CYP46A1 (cytochrome P450 family 46 subfamily A member 1)
- PRKN (parkin RBR E3 ubiquitin protein ligase)
- LOC105374524 (uncharacterized LOC105374524)
- GPR61 (G protein-coupled receptor 61)
- CALHM1 (calcium homeostasis modulator 1)
- PRMT8 (protein arginine methyltransferase 8)
- SGSM1 (small G protein signaling modulator 1)
- REPS2 (RALBP1 associated Eps domain containing 2)
- DOC2B (double C2 domain beta)
- KIRREL3 (kirre like nephrin family adhesion molecule 3)
- PCSK2 (proprotein convertase subtilisin/kexin type 2)
- TAFA2 (TAFA chemokine like family member 2)
- TRHDE (thyrotropin releasing hormone degrading enzyme)
- PTH2R (parathyroid hormone 2 receptor)
- ADCY2 (adenylate cyclase 2)
- GPR26 (G protein-coupled receptor 26)
- FAM163A (family with sequence similarity 163 member A)
- FGF12 (fibroblast growth factor 12)
- PDE1B (phosphodiesterase 1B)
- CCDC85A (coiled-coil domain containing 85A)
- KALRN (kalirin RhoGEF kinase)
- SYT16 (synaptotagmin 16)
- CACNG8 (calcium voltage-gated channel auxiliary subunit gamma 8)
- DRD1 (dopamine receptor D1)
- CDH8 (cadherin 8)
- STAR (steroidogenic acute regulatory protein)
- GLRA3 (glycine receptor alpha 3)
- CPEB3 (cytoplasmic polyadenylation element binding protein 3)
- SLC6A17 (solute carrier family 6 member 17)
- PPEF1 (protein phosphatase with EF-hand domain 1)
- HS3ST2 (heparan sulfate-glucosamine 3-sulfotransferase 2)
- PHACTR1 (phosphatase and actin regulator 1)
- AGBL4 (AGBL carboxypeptidase 4)
- CACNB2 (calcium voltage-gated channel auxiliary subunit beta 2)
- APBA1 (amyloid beta precursor protein binding family A member 1)
- DLGAP3 (DLG associated protein 3)
- LASP1NB (LASP1 neighbor)
- HTR3B (5-hydroxytryptamine receptor 3B)
- NAPB (NSF attachment protein beta)
- KIAA0513 (KIAA0513)
- SLC30A3 (solute carrier family 30 member 3)
- SLC60A1 (solute carrier family 60 member 1)
- KCNV1 (potassium voltage-gated channel modifier subfamily V member 1)
- RND1 (Rho family GTPase 1)
- STX1B (syntaxin 1B)
- CDH9 (cadherin 9)
- CDH12 (cadherin 12)
- SERTAD4BP (SERTA domain containing 4B, pseudogene)
- NEGR1 (neuronal growth regulator 1)
- SCN3B (sodium voltage-gated channel beta subunit 3)
- PGBD5 (piggyBac transposable element derived 5)
- DGCR5 (DiGeorge syndrome critical region gene 5)
- KCNH5 (potassium voltage-gated channel subfamily H member 5)
- FADS6 (fatty acid desaturase 6)
- PNPLA5 (patatin like domain 5, triacylglycerol lipase)
- UPP2 (uridine phosphorylase 2)
- AKAP5 (A-kinase anchoring protein 5)
- FRMPD2 (FERM and PDZ domain containing 2)
- ARHGAP44 (Rho GTPase activating protein 44)
- KCNB1 (potassium voltage-gated channel subfamily B member 1)
- ATCAY (ATCAY kinesin light chain interacting caytaxin)
- SYT5 (synaptotagmin 5)
- PITPNM3 (PITPNM family member 3)
- LGI1 (leucine rich glioma inactivated 1)
- DDX25 (DEAD-box helicase 25)
- HCN1 (hyperpolarization activated cyclic nucleotide gated potassium channel 1)
- GARNL3 (GTPase activating Rap/RanGAP domain like 3)
- MCF2L2 (MCF.2 cell line derived transforming sequence-like 2)
- MAS1 (MAS1 proto-oncogene, G protein-coupled receptor)
- CNNM1 (cyclin and CBS domain divalent metal cation transport mediator 1)
- ZFR2 (zinc finger RNA binding protein 2)
- FAM78B (family with sequence similarity 78 member B)
- LRTM2 (leucine rich repeat transmembrane protein 2)
- FRRS1L (ferric chelate reductase 1 like)
- CDKL5 (cyclin dependent kinase like 5)
- CHRNA2 (cholinergic receptor nicotinic alpha 2 subunit)
- KSR2 (kinase suppressor of ras 2)
- SCN2B (sodium voltage-gated channel beta subunit 2)
- NDST3 (N-deacetylase and N-sulfotransferase 3)
- CYP2E1 (cytochrome P450 family 2 subfamily E member 1)
- CNGB1 (cyclic nucleotide gated channel subunit beta 1)
- TMOD2 (tropomodulin 2)
- TUNAR (transmembrane neural differentiation associated intracellular calcium regulator)
- PABPC1L2A (poly(A) binding protein cytoplasmic 1 like 2A)
- SVOP (SV2 related protein)
